# microtubule polymerization

Organism: Gallus gallus
Source: Gene Ontology annotations
Aspect: biological process
Evidence codes: IBA biological aspect of ancestor; IEA electronic annotation

The addition of tubulin heterodimers to one or both ends of a microtubule.

Genes annotated directly (2):
- TPPP2 (tubulin polymerization promoting protein family member 2): involved in, IEA; IBA
- TPPP3 (tubulin polymerization promoting protein family member 3): involved in, IEA; IBA

Genes annotated directly: involved in, IEA (8):
CENPJ CFAP100 CKAP5 FGF13 HDGFRP3 MAPRE1 TPPP TUBB1

Further genes annotated to more specific terms (21):
- AKAP9 (A-kinase anchoring protein 9)
- CCDC57 (coiled-coil domain containing 57)
- CCDC66 (coiled-coil domain containing 66)
- CEP192 (centrosomal protein 192)
- HAUS2 (HAUS augmin like complex subunit 2)
- LOC100859468 (SLAIN motif-containing protein-like)
- MZT1 (mitotic spindle organizing protein 1)
- NDE1 (nudE neurodevelopment protein 1)
- NDEL1 (nudE neurodevelopment protein 1 like 1)
- NEDD1 (NEDD1 gamma-tubulin ring complex targeting factor)
- NIN (ninein)
- PCNT (pericentrin)
- SLAIN1 (SLAIN motif family member 1)
- SLAIN2 (SLAIN motif family member 2)
- TPX2 (TPX2, microtubule nucleation factor)
- TUBG1 (tubulin gamma 1)
- TUBGCP2 (tubulin gamma complex associated protein 2)
- TUBGCP3 (tubulin gamma complex associated protein 3)
- TUBGCP4 (tubulin gamma complex associated protein 4)
- TUBGCP5 (tubulin gamma complex associated protein 5)
- TUBGCP6 (tubulin gamma complex associated protein 6)

Identifier: GO:0046785
Synonyms: microtubule assembly
Parent terms: is a microtubule polymerization or depolymerization; is a protein polymerization; is a supramolecular fiber organization
Child terms with annotated genes: microtubule nucleation (21)
